TNXA (Homo sapiens): relations recorded in curated interaction databases

TNXA interacts with TFAP2A (IntAct) [PMID 24835590]; TFAP2C (IntAct) [PMID 24835590].